Organism: Mus musculus
Source: Mouse Genome Informatics, Mammalian Phenotype annotations of single-gene genotypes

Genes whose perturbation gives this phenotype (4):
- Akip1 (A kinase interacting protein 1): Akip1<em1Cya>/Akip1<em1Cya> PMID:35474062
- Bmal1 (basic helix-loop-helix ARNT like 1): Bmal1<tm1Bra>/Bmal1<tm1Bra> PMID:21799179
- Hrg (histidine-rich glycoprotein): Hrg<tm1Wja>/Hrg<tm1Wja> PMID:15869579
- Mfng (MFNG O-fucosylpeptide 3-beta-N-acetylglucosaminyltransferase): Mfng<tm1.1Cfg>/Mfng<tm1.1Cfg> PMID:23118208

Phenotype: decreased prothrombin time
decreased amount of time it takes plasma to clot after the addition of tissue factor e.g., platelet tissue factor, factor III, thromboplastin, CD142; measure of the quality of the extrinsic pathway of coagulation
Identifier: MP:0012355
Synonyms: shortened prothrombin time
Parent terms: is a decreased bleeding time; is a abnormal prothrombin time
